Organism: Caenorhabditis elegans
Source: WormBase anatomy annotations

Genes expressed here (51):
- inx-7 (Innexin;Innexin-7): WBPaper00034741
- dop-6 (G-protein coupled receptors family 1 profile domain-containing protein): WBPaper00060815
- npr-12 (G-protein coupled receptors family 1 profile domain-containing protein): WBPaper00053516
- let-60 (Ras protein let-60): WBPaper00003049
- lgc-53 (Neur_chan_memb domain-containing protein): WBPaper00050525
- sto-5 (Band 7 domain-containing protein): WBPaper00055360
- lgc-37 (Ligand-Gated ion Channel): WBPaper00050266
- mec-19 (uncharacterized protein): WBPaper00040420
- bicd-1 (Protein bicaudal D homolog): WBPaper00037977; WBPaper00055360
- tbb-4 (Tubulin beta-4 chain): WBPaper00036195
- egl-46 (Transcription factor egl-46): WBPaper00055360; WBPaper00004624; WBPaper00006247; 1 more | enriched, WBPaper00061340
- nlp-18 (Neuropeptide-Like Protein): WBPaper00062494
- egl-43 (Zinc finger protein egl-43): WBPaper00003422 | enriched, WBPaper00061340
- che-3 (Cytoplasmic dynein 2 heavy chain 1): WBPaper00004136
- pdfr-1 (Calcitonin receptor-like protein 1): WBPaper00031656
- degt-1 (Acid-sensing ion channel 1): WBPaper00036335
- mec-3 (Mechanosensory protein 3): WBPaper00001237; WBPaper00060123; WBPaper00060815 | enriched, WBPaper00061340
- ncr-1 (NPC intracellular cholesterol transporter 1 homolog 1): WBPaper00024550
- che-2 (WD_REPEATS_REGION domain-containing protein): WBPaper00003761
- cam-1 (Tyrosine-protein kinase receptor cam-1): WBPaper00003851
- oig-8 (Ig-like domain-containing protein): WBPaper00051345
- unc-47 (Vesicular GABA transporter): WBPaper00050266 | enriched, WBPaper00061340
- egl-44 (TEA domain-containing protein;Transcription enhancer factor-like protein egl-44): WBPaper00055360; WBPaper00004624
- mec-10 (Degenerin mec-10): WBPaper00001871; WBPaper00036335
- hpo-30 (Clc-like protein): WBPaper00043988 | enriched, WBPaper00061340
- nssp-76 (Activin_recp domain-containing protein): WBPaper00005356
- dma-1 (LRRCT domain-containing protein): WBPaper00040470; WBPaper00055360; WBPaper00060449 | enriched, WBPaper00061340
- unc-8 (Degenerin unc-8): WBPaper00002646
- des-2 (Acetylcholine receptor DES-2-like protein;Acetylcholine receptor subunit alpha-type des-2): WBPaper00003338 | enriched, WBPaper00061340
- srx-113 (7TM GPCR serpentine receptor class x (Srx) domain-containing protein): WBPaper00053510; WBPaper00060815
- osg-1 (Rho guanine nucleotide exchange factor osg-1): WBPaper00046168
- eat-4 (Major facilitator superfamily (MFS) profile domain-containing protein;putative vesicular glutamate transporter eat-4): WBPaper00003349; WBPaper00044482; WBPaper00060815
- mec-7 (Tubulin beta-1 chain): WBPaper00001829; WBPaper00002018 | enriched, WBPaper00061340 | uncertain, WBPaper00001570
- che-7 (Innexin): WBPaper00034741
- flp-21 (GLGPRPLRF-amide): WBPaper00024197; WBPaper00050713
- npr-2 (G-protein coupled receptors family 1 profile domain-containing protein): WBPaper00046166
- asic-1 (Degenerin-like protein asic-1): WBPaper00045291; WBPaper00064563
- dsc-1 (Homeobox protein dsc-1): WBPaper00026870
- unc-86 (Transcription factor unc-86): WBPaper00001357; WBPaper00060123; WBPaper00060815 | enriched, WBPaper00061340
- pezo-1 (Piezo-type mechanosensitive ion channel component 1): WBPaper00062438
- srh-130 (Serpentine Receptor, class H): WBPaper00053510
- glr-4 (GLutamate Receptor family (AMPA)): WBPaper00004567; WBPaper00060815
- nlp-69 (Neuropeptide-Like Protein): WBPaper00040420
- unc-9 (Innexin;Innexin unc-9): WBPaper00034741
- osm-9 (Ion transport domain-containing protein): WBPaper00002930
- unc-62 (Homeobox protein unc-62): WBPaper00048777; WBPaper00060123 | enriched, WBPaper00061340
- gab-1 (Gamma-aminobutyric acid receptor subunit beta): WBPaper00050266
- lin-41 (Protein lin-41): WBPaper00061922
- ocr-2 (Ion transport domain-containing protein): WBPaper00060815
- glr-8 (Ionotropic glutamate receptor L-glutamate and glycine-binding domain-containing protein): WBPaper00060815
- flp-4 (FMRF-Like Peptide): WBPaper00024197; WBPaper00055360

Genes expressed here: WBPaper00060123 (17):
- ceh-88 (Homeobox domain-containing protein)
- ceh-100 (Homeobox domain-containing protein)
- ceh-38 (Homeobox protein ceh-38;One cut domain family member)
- ceh-74 (Homeobox domain-containing protein)
- hmbx-1 (Homeobox-containing protein 1)
- ceh-48 (One cut domain family member)
- ceh-20 (Homeobox protein ceh-20)
- ceh-18 (Homeobox protein ceh-18;POU domain protein)
- ceh-41 (Homeobox domain-containing protein)
- ceh-39 (Homeobox protein ceh-39)
- zfh-2 (Zinc Finger and Homeobox;Zinc finger homeobox protein 4;Zinc finger protein)
- ceh-44 (Homeobox protein cut-like ceh-44)
- ceh-30 (Homeobox protein ceh-30)
- ceh-89 (Homeodomain-only protein)
- ceh-21 (Homeobox protein ceh-21)
- ceh-58 (Homeobox domain-containing protein)
- ceh-82 (Homeobox domain-containing protein)

Genes expressed here: enriched, WBPaper00061340 (288):
apd-3, nhr-180, mrp-7, K03A11.5, cnt-1, acr-11, F46H5.5, ugt-39, tomm-20, unc-7, Y59A8B.21, klp-12, C14A11.5, vab-1, F13E9.11, T06F4.1, idpb-2, tbc-7, tbc-18, ccdc-149, deg-3, F19B10.13, C17B7.9, zig-8, cnd-1,
T08G2.2, C35D10.12, ubh-1, srh-211, Y73F8A.5, cccp-1, rfip-2, F45E4.6, sng-1, T28D6.4, F38B7.2, ceh-79, mam-8, mbl-1, F31E3.2, M04F3.5, ceh-86, D2024.1, T27C5.12, C04C3.4, egrh-3, Y44A6C.1, cst-2, saeg-1, F53F4.15,
F35H12.5, cdgs-1, lntl-1, rab-6.2, F54E4.3, gnrr-5, pct-1, cdh-1, ceh-5, T01B6.1, npp-5, F32D8.11, Y42H9AR.5, arrd-8, oga-1, ZK1225.2, Y116F11A.6, Y38C1BA.1, T02E1.8, F38G1.3, pac-1, mys-4, C08F1.8, npr-23, tiam-1,
Y57G11C.22, cmk-1, M04C9.1, F53F10.8, Y39A1A.27, taf-3, his-37, D1044.1, his-41, nmtn-1, Y53H1A.7, mec-6, aex-5, gcy-28, lgl-1, gsto-3, adbp-1, lgc-6, cmd-1, T22F7.3, egl-21, his-35, cest-34, T10B5.4, gpc-2,
pqn-71, C50E3.6, F47G3.4, T08A9.13, rab-3, F46G11.4, dhhc-2, papl-1, Y48G1C.6, nssp-61, C46C11.3, C05G5.3, F21A9.1, apt-9, T10H9.1, col-124, mps-1, nhl-3, fbxc-32, Y58A7A.1, syd-1, sbt-1, hsf-1, K05F1.6, alr-1,
rbc-1, mcu-1, C10E2.2, H01G02.3, rimb-1, eif-2Bbeta, C08G9.1, C50B8.6, T22F3.2, imph-1, daf-1, ztf-9, F37F2.2, hal-3, H24K24.2, ptrg-1, egl-23, syp-3, srh-246, eat-16, ZK287.1, F20D6.8, snt-4, unc-1, cutl-26,
pigk-1, F56F10.2, oig-1, ccb-1, M02D8.5, Y106G6G.2, rga-9, pals-8, K10G9.2, ncam-1, zhp-3, F14D2.19, syd-9, ZC239.16, W05E10.2, cdka-1, fdps-1, ZK867.2, T14G11.1, cnk-1, Y71H2AM.14, F29B9.1, snb-1, C31H1.1, W07G4.5,
M106.2, col-114, C16C4.17, M01H9.4, gly-13, F22F1.2, F39B2.3, C36A4.11, lin-5, acr-12, B0416.4, spig-12, jac-1, jnk-1, C17H11.2, T10G3.8, F38B6.6, Y37E11AL.2, pdl-1, lfi-1, frm-4, rcan-1, ugt-50, Y37E11B.1, ZC443.4,
F10E7.11, C30A5.16, rep-1, F54D5.2, F58E2.5, Y75B8A.6, C01G6.4, nssp-65, ugt-48, unc-43, nep-11, nhr-59, F45E1.1, R07A4.2, Y9C12A.1, K01F9.2, C16E9.2, glb-9, F30F8.5, syx-6, Y38H6C.8, rin-1, T19H5.6, F09D12.2, dlhd-1,
jip-1, ppk-2, cdh-8, his-5, lat-2, F41H10.3, hil-7, T28D6.5, C09E7.10, lst-5, kin-36, unc-24, C31H2.14, rabs-5, R107.5, C53A5.9, F17C11.12, svop-1, dbd-11, zig-1, gpr-158, C13F10.1, Y41D4B.15, pfut-1, Y54G2A.44,
cosa-1, Y67A10A.7, R04A9.3, F42F12.14, C09B7.2, tbcb-1, Y54E10BL.3, snn-1, ugt-52, T23B3.2, R10E11.5, C42D4.18, edc-3, cyp-13A5, K09E2.1, C05D9.4, nssp-73, F18A11.5, cla-1, ctsa-1.1, zyg-11, ccch-5, mef-2, B0507.3, skpo-2,
mec-12, C03A3.1, F09A5.3, fmil-1, F42C5.9, Y92H12BL.1, Y44A6B.3, B0563.8, Y71F9AL.10, Y57G11C.5, sax-7, klp-11, unc-41

Structure: FLPR
Neuron, ciliated ending in head, no supporting cells, associated with ILso
Identifier: WBbt:0004797
Parent terms: is a head neuron; is a FLP
